Treponema pallidum subsp. pallidum SS14: curated Gene Ontology annotations
Source: UniProt-GOA
Evidence codes: ISS sequence or structural similarity

glycine-tRNA ligase activity (molecular function, GO:0004820)
- glyQS (Glycine--tRNA ligase): enables, ISS

protein dimerization activity (molecular function, GO:0046983)
- glyQS: enables, ISS
